# Thoracic thymus_CT1_conventional dendritic cell 1

Organism: Homo sapiens
Source: Harmonizome dataset HuBMAP ASCT+B Annotations
Set type: cell type
Association: gene-cell type associations from curated genetic association studies
Measurement: association by various assays and literature curation

Genes (14):
- LYZ (lysozyme)
- LGALS2 (galectin 2)
- IRF8 (interferon regulatory factor 8)
- BATF3 (basic leucine zipper ATF-like transcription factor 3)
- HLA-DPA1 (major histocompatibility complex, class II, DP alpha 1)
- CD4 (CD4 molecule)
- THBD (thrombomodulin)
- RGCC (regulator of cell cycle)
- CD83 (CD83 molecule)
- XCR1 (X-C motif chemokine receptor 1)
- DNASE1L3 (deoxyribonuclease 1L3)
- C1orf54 (chromosome 1 open reading frame 54)
- CPVL (carboxypeptidase vitellogenic like)
- CLEC9A (C-type lectin domain containing 9A)

Link: http://purl.obolibrary.org/obo/CL_0002059
